OGFOD1 (Homo sapiens): relations recorded in curated interaction databases

OGFOD1 interacts with AHCY (BioGRID) [PMID 22863883]; ALDH1B1 (BioGRID) [PMID 22863883]; ASB6 (BioGRID) [PMID 22863883]; ASNS (BioGRID) [PMID 22863883]; ATIC (BioGRID) [PMID 22863883]; CAPNS1 (BioGRID) [PMID 22863883]; COPA (BioGRID) [PMID 35831314]; COPE (BioGRID) [PMID 35831314]; COPG1 (BioGRID) [PMID 35831314]; EZR (BioGRID) [PMID 22863883]; FEM1A (IntAct/BioGRID) [PMID 32296183]; FGL1 (IntAct/BioGRID) [PMID 26186194, 28514442, 33961781]; FH (BioGRID) [PMID 22863883]; FNTA (BioGRID) [PMID 33961781]; GNPDA1 (BioGRID) [PMID 22863883]; H2AZ1 (BioGRID) [PMID 22863883]; HNF4A (BIND) [PMID 14988562]; IGF2BP1 (BioGRID) [PMID 30581152]; INTS3 (BioGRID) [PMID 35831314]; ISOC1 (BioGRID) [PMID 22863883]; LIG4 (BioGRID) [PMID 22990118]; MC1R (BioGRID) [PMID 22863883]; MCM2 (BioGRID) [PMID 35831314]; MCTS1 (BioGRID) [PMID 22863883]; MRPL42 (BioGRID) [PMID 33961781].
OGFOD1 interacts with MYO1E (BioGRID) [PMID 22863883]; PDIA4 (BioGRID) [PMID 22863883]; PHF5A (BioGRID) [PMID 35831314]; PLPBP (BioGRID) [PMID 22863883]; PRCP (BioGRID) [PMID 22863883]; PTMA (BioGRID) [PMID 22863883]; PYGB (BioGRID) [PMID 22863883]; PYGL (BioGRID) [PMID 22863883]; RAD23A (BioGRID) [PMID 22863883]; RPS23 (IntAct/BioGRID) [PMID 32296183]; SCYL1 (BioGRID) [PMID 35831314]; SPATA46 (BioGRID) [PMID 33961781]; SRRT (BioGRID) [PMID 26344197]; STK26 (BioGRID) [PMID 22863883]; TBCB (BioGRID) [PMID 22863883]; TBCE (BioGRID) [PMID 22863883]; TPRN (BioGRID) [PMID 33961781]; TRIM25 (BioGRID) [PMID 29117863]; TRIM67 (BioGRID) [PMID 36215168]; TRNT1 (BioGRID) [PMID 22863883]; TWF2 (BioGRID) [PMID 22863883]; UBA6 (BioGRID) [PMID 22863883]; UBR7 (BioGRID) [PMID 22863883]; YWHAE (BioGRID) [PMID 22863883].